# angiotensin-activated signaling pathway

Organism: Homo sapiens
Source: Harmonizome dataset GO Biological Process Annotations 2023
Set type: biological process
Association: gene-biological process associations from curated gene annotations
Measurement: association by literature curation

The series of molecular signals generated as a consequence of angiotensin II binding to an angiotensin receptor on the surface of the cell, and proceeding with the activated receptor transmitting the signal to a heterotrimeric G-protein complex to initiate a change in cell activity. Ends with regulation of a downstream cellular process, e.g. transcription. (Gene Ontology, GO_0038166)

Genes (7):
CAV1, CA2, ACTN2, AHCYL1, AGTR1, SRC, CAMK2A

Link: http://amigo.geneontology.org/amigo/term/GO_0038166
